TBX10 (T-box transcription factor 10)
Homo sapiens, ChEA3 tissue library, muscle

Content: genes co-expressed with the factor in samples of this tissue

Co-expressed genes (300):
BMP7 GJA3 KCNJ5 ST6GAL1 CELSR1 ADGRB2 MYBPC3 OBSL1 FHOD3 RIMKLA CASKIN1 PFKP HRH2 PRDM16 TLE6 MAN1C1 KCNH2 MMP15 DOC2GP KIF26B PRKCZ TBX20 NKX2-5 TMC6 OGDHL
CYFIP2 B4GALNT3 ERBB2 HCN4 BCAM NPTXR RYR2 JPH3 PLCXD3 KCNJ4 PAQR6 SYNDIG1 PLEKHA7 SLC30A3 TRPC3 KCNC3 EXTL3 MYZAP TNNT2 FAM222A CTNND2 PTH1R TSPAN32 SLC27A6 TRIM24
CPVL SPHKAP TANC1 FBN2 EZR CRIP2 CHMP4C GATA4 SEPTIN5 SDK2 OSBP2 MIR1915HG INHA DENND5B SPSB4 RBM20 NDRG4 TNNI3 ADD2 LLPAC-136A2.1 TTC39A RP11-415I12.2 MTUS2 SREBF2 SMIM10L2B
DSP ATP11A NAA40 KCNQ1 TMEM200C KIFAP3 NAV1 LAMB2 EMILIN2 PPP1R13B ATP1A1 SLC8A1 HAND2 CACNB2 FRMD5 CXADR STK39 LRRC4B ADCY6 XPR1 SLC4A3 SLC12A7 DIPK1B GATA5 PCDHA8
LRRC10 SMAD6 C11orf21 TNNI3K SHROOM2 RBPMS2 SORCS3 EXOC6B SMIM10L2A HK1 NEBL IRX4 FBXL7 SLC5A1 DNAJC6 MAPK4 RP11-1348G14.6 PALM2AKAP2 COL11A2 POPDC2 CMTM4 GAL3ST3 SIPA1L2 FHL2 MYL4
MGAT5 KNDC1 ANKRD63 CACNA1C CACFD1 ZNRF3 SYN1 LGR4 EIF4HP2 PPP1R14C SORBS2 FAM201B NRTN DHRS13 LAPTM4B MARCHF11 CUX2 HSPB7 RCOR2 ADGRL1 ABAT ARHGAP45 SYNGR3 CGNL1 ZC4H2
EHD3 ZMYM3 PCP2 NKX2-6 PCYT1B PKP2 DOT1L CACNA2D2 RAB6B SCN5A PAM FAM131C WEE1 IGSF3 CNOT11 CADM4 AL034550.1 TSPAN9 TMEM179 FBH1 RNF207 ISOC1 GCOM1 DDR1 PRR36
PPP1R26 CCDC8 ADCY5 GPRIN3 MEF2A GCNT2 LRFN1 INPP5J SOX12 ATP1A3 EPOR MGAT3 MAN1A2P1 MKRN1 CACHD1 LLGL2 MACROH2A1 PLXNA4 CACNA1B CCDC85C TMEM245 ABLIM1 HEPH DENND5A SLC45A2
MPP2 CABIN1 GOLGA2P7 MEGF8 OR2H2 KCNN1 NINL RP11-554D14.2 NAP1L3 KDM4B EPHB3 CCNJL TTBK1 MYOCD ALPK2 CERS4 DPP3P2 KCNK3 RIMS3 GRB7 PCDHAC1 MYL7 LRATD2 PDE6B CACNA1G
DNAAF3 JUP MNMIP1 KLHDC8B KRABD3 GBA2 SV2C FGF18 ICA1 DLG3 CAMSAP3 SAMD10 PLN PRDM11 C1orf226 SAMTOR GGA2 CIB2 ARHGAP31 CIMAP3 CADPS RP3-412A9.12 CBX4 POPDC1 CXXC4
MARK1 LURAP1 BMP5 AKAP8L GABBR1 SYNPR SLCO3A1 PCDHAC2 VSTM2L FGF12 SRCIN1 TMEM163 TMEM178A GATA6 EPB41L3 MAGEF1 DPY19L2 GPR22 HACD1 RTN4RL1 TSPYL3 GOLIM4 CDC42BPG LAMA5 MAPKBP1
ARHGEF9 ENTPD4 PYGB GNG7 IRX2 ARID1A MAT1A LRRC49 RP11-578F21.10 COL4A5 NLGN3 ELFN1 RP11-541H12.1 ASAH1 NECTIN1 KIF1A IRX1 EFNB3 SPATA19 PPP1R13L MATCAP2 PNMA8A SYTL5 CRACR2B MEIS2
